Organism: Mus musculus (genes given as human orthologs)
Source: Harmonizome dataset MPO Gene-Phenotype Associations
Set type: phenotype
Association: gene-phenotype associations from phenotyping studies of knockout mice
Measurement: association by various assays depending on phenotype

Genes (14):
- AURKB (aurora kinase B)
- BIRC5 (baculoviral IAP repeat containing 5)
- CDCA8 (cell division cycle associated 8)
- CDK1 (cyclin dependent kinase 1)
- CTNND1 (catenin delta 1)
- DAXX (death domain associated protein)
- FZR1 (fizzy and cell division cycle 20 related 1)
- GLRX3 (glutaredoxin 3)
- LATS2 (large tumor suppressor kinase 2)
- NEK7 (NIMA related kinase 7)
- NOC3L (NOC3 like DNA replication regulator)
- SLC4A1 (solute carrier family 4 member 1 (Diego blood group))
- SPART (spartin)
- TTYH1 (tweety family member 1)

Gene set: abnormal cell nucleus count
absent or greater than one nuclei present per cell body when one is expected; often due to failed cytokinesis or events leading to apoptosis (Mammalian Phenotype Ontology, MP_0003706)
Link: http://www.informatics.jax.org/searches/Phat.cgi?id=MP:0003706
